Organism: Homo sapiens
Source: Enrichr library MAGMA Drugs and Diseases
Set type: genes mapped to variants associated with a trait
Resource: https://github.com/nybell/drugsets/tree/main/DATA/GENESETS

Genes (10):
- CYP3A4 (cytochrome P450 family 3 subfamily A member 4)
- CYP2D6 (cytochrome P450 family 2 subfamily D member 6 (gene/pseudogene))
- CYP1A2 (cytochrome P450 family 1 subfamily A member 2)
- HTR2A (5-hydroxytryptamine receptor 2A)
- CYP2B6 (cytochrome P450 family 2 subfamily B member 6)
- CYP2C19 (cytochrome P450 family 2 subfamily C member 19)
- HTR1A (5-hydroxytryptamine receptor 1A)
- CYP2C8 (cytochrome P450 family 2 subfamily C member 8)
- DRD4 (dopamine receptor D4)
- CYP2C9 (cytochrome P450 family 2 subfamily C member 9)

Set: Flibanserin
